Organism: Bos taurus
Source: Gene Ontology annotations
Aspect: biological process
Evidence codes: IBA biological aspect of ancestor; IEA electronic annotation

Genes annotated directly (5):
- SMAD9 (SMAD family member 9): involved in, IBA
- SMAD4 (SMAD family member 4): involved in, IBA
- FOS (Fos proto-oncogene, AP-1 transcription factor subunit): involved in, IEA
- JUN (Jun proto-oncogene, AP-1 transcription factor subunit): involved in, IEA
- HIPK2 (homeodomain interacting protein kinase 2): involved in, IEA

Genes annotated directly: involved in, IBA; IEA (5):
- SMAD2 (SMAD family member 2)
- SMAD1 (SMAD family member 1)
- SMAD7 (SMAD family member 7)
- SMAD5 (SMAD family member 5)
- SMAD3 (SMAD family member 3)

GO term: SMAD protein signal transduction
An intracellular signaling cassette that starts with the activation of a SMAD protein, leading to the formation of a complex with co-SMADs, which translocates to the nucleus and regulates transcription of specific target genes.
Identifier: GO:0060395
Parent terms: is a intracellular signaling cassette; part of cell surface receptor protein serine/threonine kinase signaling pathway
